Organism: Xenopus tropicalis
Source: Alliance of Genome Resources disease annotations (part 1 of 2)
Further genes annotated only to more specific terms: 344
Evidence codes: IEA electronic annotation

Associated genes (460):
- abat: implicated via orthology, IEA based on Abat (Rno)
- abcc9: marker via orthology, IEA based on Abcc9 (Rno)
- abo: implicated via orthology, IEA based on ABO (Hsa)
- abo.2: implicated via orthology, IEA based on ABO (Hsa)
- abo.4: implicated via orthology, IEA based on ABO (Hsa)
- ace: implicated via orthology, IEA based on Ace (Rno); IEA based on ACE (Hsa)
- ace2: implicated via orthology, IEA based on ACE2 (Hsa) | marker via orthology, IEA based on Ace2 (Rno)
- acsm3: implicated via orthology, IEA based on Acsm3 (Rno)
- actc1: marker via orthology, IEA based on Actc1 (Rno)
- ada (adenosine deaminase): implicated via orthology, IEA based on Ada (Rno)
- ada.2: implicated via orthology, IEA based on Ada (Rno)
- adamts16 (ADAM metallopeptidase with thrombospondin type 1 motif 16): implicated via orthology, IEA based on Adamts16 (Rno)
- adcy5: marker via orthology, IEA based on Adcy5 (Rno)
- add1: implicated via orthology, IEA based on ADD1 (Hsa), Add1 (Rno)
- add2: implicated via orthology, IEA based on ADD2 (Hsa), Add2 (Rno)
- add3: implicated via orthology, IEA based on Add3 (Rno)
- adipoq: marker via orthology, IEA based on ADIPOQ (Hsa)
- adm: marker via orthology, IEA based on ADM (Hsa), Adm (Rno)
- adora1: implicated via orthology, IEA based on ADORA1 (Hsa), Adora1 (Rno)
- adora2a: implicated via orthology, IEA based on ADORA2A (Hsa)
- adra1a: marker via orthology, IEA based on Adra1a (Rno) | implicated via orthology, IEA based on ADRA1A (Hsa)
- adra2a (adrenoceptor alpha 2A): marker via orthology, IEA based on Adra2a (Rno) | implicated via orthology, IEA based on ADRA2A (Hsa)
- adra2b (adrenoceptor alpha 2B): implicated via orthology, IEA based on ADRA2B (Hsa), Adra2b (Rno)
- adrb1: marker via orthology, IEA based on Adrb1 (Rno) | implicated via orthology, IEA based on ADRB1 (Hsa)
- adrb2: implicated via orthology, IEA based on ADRB2 (Hsa) | marker via orthology, IEA based on Adrb2 (Rno)
- agt: implicated via orthology, IEA based on AGT (Hsa); IEA based on AGT (Hsa), Agt (Rno) | marker via orthology, IEA based on Agt (Rno)
- agtr1: implicated via orthology, IEA based on AGTR1 (Hsa), Agtr1a (Rno); IEA based on AGTR1 (Hsa) | marker via orthology, IEA based on Agtr1a (Rno), Agtr1b (Rno)
- agtr2 (angiotensin II receptor type 2): marker via orthology, IEA based on Agtr2 (Rno)
- agtrap: marker via orthology, IEA based on Agtrap (Rno)
- agxt2: implicated via orthology, IEA based on AGXT2 (Hsa)
- ahr: marker via orthology, IEA based on Ahr (Rno)
- ahrr: marker via orthology, IEA based on Ahrr (Rno)
- akt1: implicated via orthology, IEA based on Akt1 (Rno)
- akt2: marker via orthology, IEA based on Akt2 (Rno)
- alad: implicated via orthology, IEA based on ALAD (Hsa)
- aldh2: implicated via orthology, IEA based on ALDH2 (Hsa)
- alox5: implicated via orthology, IEA based on Alox5 (Rno)
- angpt1: marker via orthology, IEA based on ANGPT1 (Hsa)
- anxa1: marker via orthology, IEA based on Anxa1 (Rno)
- anxa1.3: marker via orthology, IEA based on Anxa1 (Rno)
- apcs.2: implicated via orthology, IEA based on CRP (Hsa) | marker via orthology, IEA based on CRP (Hsa), Crp (Rno)
- apcs.3: marker via orthology, IEA based on CRP (Hsa), Crp (Rno) | implicated via orthology, IEA based on CRP (Hsa)
- apln: marker via orthology, IEA based on Apln (Rno)
- apoa1: marker via orthology, IEA based on Apoa1 (Rno)
- apoe: marker via orthology, IEA based on Apoe (Rno)
- app: marker via orthology, IEA based on App (Rno)
- aqp1: marker via orthology, IEA based on Aqp1 (Rno)
- aqp2: marker via orthology, IEA based on Aqp2 (Rno)
- aqp2l: marker via orthology, IEA based on Aqp2 (Rno)
- aqp4 (aquaporin 4): marker via orthology, IEA based on Aqp4 (Rno)
- ar: implicated via orthology, IEA based on Ar (Rno)
- arg1: implicated via orthology, IEA based on Arg1 (Rno)
- arg2: implicated via orthology, IEA based on Arg2 (Rno)
- arhgdia: marker via orthology, IEA based on Arhgdia (Rno)
- arid1b: marker via orthology, IEA based on Arid1b (Rno)
- arnt: marker via orthology, IEA based on Arnt (Rno)
- arrb2: marker via orthology, IEA based on Arrb2 (Rno)
- atf2: implicated via orthology, IEA based on Atf2 (Rno)
- atg7: marker via orthology, IEA based on Atg7 (Rno)
- atp1a1 (ATPase Na+/K+ transporting subunit alpha 1): implicated via orthology, IEA based on Atp1a1 (Rno)
- atp1a2: implicated via orthology, IEA based on ATP1A2 (Hsa) | marker via orthology, IEA based on Atp1a2 (Rno)
- atp2a3 (ATPase sarcoplasmic/endoplasmic reticulum Ca2+ transporting 3): marker via orthology, IEA based on Atp2a3 (Rno)
- atp2b1: marker via orthology, IEA based on Atp2b1 (Rno)
- atp5f1a (ATP synthase F1 subunit alpha): marker via orthology, IEA based on Atp5f1a (Rno)
- atp6ap2: marker via orthology, IEA based on Atp6ap2 (Rno)
- avp: marker via orthology, IEA based on Avp (Rno)
- avpr1a: implicated via orthology, IEA based on AVPR1A (Hsa) | marker via orthology, IEA based on Avpr1a (Rno)
- avpr2: implicated via orthology, IEA based on Avpr2 (Rno)
- b2m: marker via orthology, IEA based on B2M (Hsa)
- bad: marker via orthology, IEA based on Bad (Rno)
- bax: marker via orthology, IEA based on Bax (Rno)
- bche: marker via orthology, IEA based on BCHE (Hsa)
- bcl2: marker via orthology, IEA based on Bcl2 (Rno)
- bdkrb2: implicated via orthology, IEA based on BDKRB2 (Hsa) | marker via orthology, IEA based on Bdkrb2 (Rno)
- becn1: marker via orthology, IEA based on Becn1 (Rno)
- bmal2: implicated via orthology, IEA based on BMAL2 (Hsa)
- bmp2: marker via orthology, IEA based on Bmp2 (Rno)
- brca1: implicated via orthology, IEA based on BRCA1 (Hsa)
- c3 (complement C3): marker via orthology, IEA based on C3 (Rno)
- cacnb2: implicated via orthology, IEA based on CACNB2 (Hsa)
- capn6: marker via orthology, IEA based on Capn6 (Rno)
- capn9 (calpain 9): marker via orthology, IEA based on Capn9 (Rno)
- casp10 (caspase 10): marker via orthology, IEA based on Casp8 (Rno)
- casp3.2: implicated via orthology, IEA based on Casp3 (Rno)
- casp8: marker via orthology, IEA based on Casp8 (Rno)
- casp9: marker via orthology, IEA based on Casp9 (Rno)
- cast: marker via orthology, IEA based on Cast (Rno)
- cat: marker via orthology, IEA based on Cat (Rno)
- cat.2 (catalase, gene 2): marker via orthology, IEA based on Cat (Rno)
- cat.3: marker via orthology, IEA based on Cat (Rno)
- cav1: marker via orthology, IEA based on Cav1 (Rno)
- ccl27: marker via orthology, IEA based on Ccl28 (Rno)
- ccl28: marker via orthology, IEA based on Ccl28 (Rno)
- ccl5: marker via orthology, IEA based on CCL5 (Hsa)
- ccne1: marker via orthology, IEA based on Ccne1 (Rno)
- ccr2: implicated via orthology, IEA based on CCR5 (Hsa) | marker via orthology, IEA based on Ccr5 (Rno)
- cd14 (CD14 molecule): implicated via orthology, IEA based on CD14 (Hsa)
- cd36: marker via orthology, IEA based on Cd36 (Rno)
- cd36l: marker via orthology, IEA based on Cd36 (Rno)
- cd82: marker via orthology, IEA based on Cd82 (Rno)
- cdkn2b: marker via orthology, IEA based on CDKN2A (Hsa)
- cdo1 (cysteine dioxygenase type 1): marker via orthology, IEA based on Cdo1 (Rno)
- chga: implicated via orthology, IEA based on CHGA (Hsa) | marker via orthology, IEA based on Chga (Rno)
- chst12: marker via orthology, IEA based on Chst12 (Rno)
- clcnka: implicated via orthology, IEA based on CLCNKB (Hsa)
- cldn16: implicated via orthology, IEA based on Cldn16 (Rno)
- clock: marker via orthology, IEA based on Clock (Rno)
- clu: implicated via orthology, IEA based on CLU (Hsa)
- cnr1: implicated via orthology, IEA based on Cnr1 (Rno)
- col6a3: implicated via orthology, IEA based on COL6A3 (Hsa)
- comt: implicated via orthology, IEA based on Comt (Rno); IEA based on COMT (Hsa)
- comt.2: implicated via orthology, IEA based on COMT (Hsa); IEA based on Comt (Rno)
- corin: implicated via orthology, IEA based on CORIN (Hsa)
- cox5b: marker via orthology, IEA based on Cox5b (Rno)
- cox5b.2: marker via orthology, IEA based on Cox5b (Rno)
- cps1: marker via orthology, IEA based on Cps1 (Rno)
- creb1: implicated via orthology, IEA based on Creb1 (Rno)
- crhr1.2: implicated via orthology, IEA based on Crhr1 (Rno)
- crp.1: implicated via orthology, IEA based on CRP (Hsa) | marker via orthology, IEA based on CRP (Hsa), Crp (Rno)
- crp.2: implicated via orthology, IEA based on CRP (Hsa) | marker via orthology, IEA based on CRP (Hsa), Crp (Rno)
- ctf1: marker via orthology, IEA based on CTF1 (Hsa), Ctf1 (Rno)
- ctsc: marker via orthology, IEA based on Ctsc (Rno)
- cyba: implicated via orthology, IEA based on CYBA (Hsa), Cyba (Rno) | marker via orthology, IEA based on Cyba (Rno)
- cybb: marker via orthology, IEA based on Cybb (Rno)
- cyp11a1: marker via orthology, IEA based on Cyp11a1 (Rno)
- cyp11b1: marker via orthology, IEA based on Cyp11b1 (Rno), Cyp11b2 (Rno) | implicated via orthology, IEA based on CYP11B2 (Hsa), Cyp11b1 (Rno), Cyp11b2 (Rno)
- cyp19a1: marker via orthology, IEA based on Cyp19a1 (Rno)
- cyp1a1: marker via orthology, IEA based on Cyp1a1 (Rno)
- cyp1b1: marker via orthology, IEA based on Cyp1b1 (Rno)
- cyp2r1: implicated via orthology, IEA based on CYP2R1 (Hsa)
- cyp4b1: implicated via orthology, IEA based on CYP4A11 (Hsa) | marker via orthology, IEA based on Cyp4a1 (Rno), Cyp4a8 (Rno)
- cyp4b1.2: implicated via orthology, IEA based on CYP4A11 (Hsa) | marker via orthology, IEA based on Cyp4a1 (Rno), Cyp4a8 (Rno)
- cyp4b1.5: implicated via orthology, IEA based on CYP4A11 (Hsa) | marker via orthology, IEA based on Cyp4a1 (Rno), Cyp4a8 (Rno)
- cyp4b1.6: implicated via orthology, IEA based on CYP4A11 (Hsa) | marker via orthology, IEA based on Cyp4a1 (Rno), Cyp4a8 (Rno)
- cyp4f2: marker via orthology, IEA based on Cyp4f1 (Rno)
- cyp4f22: marker via orthology, IEA based on Cyp4f1 (Rno)
- dbh: marker via orthology, IEA based on Dbh (Rno) | implicated via orthology, IEA based on DBH (Hsa)
- ddah1: implicated via orthology, IEA based on DDAH1 (Hsa)
- dio2: implicated via orthology, IEA based on DIO2 (Hsa)
- drd1: implicated via orthology, IEA based on DRD1 (Hsa)
- drd2: implicated via orthology, IEA based on DRD2 (Hsa)
- dusp1: marker via orthology, IEA based on Dusp1 (Rno)
- dynll1 (dynein light chain LC8-type 1): implicated via orthology, IEA based on Dynll1 (Rno)
- ece1 (endothelin converting enzyme 1): marker via orthology, IEA based on Ece1 (Rno) | implicated via orthology, IEA based on ECE1 (Hsa), Ece1 (Rno)
- edn1 (endothelin 1): implicated via orthology, IEA based on EDN1 (Hsa) | marker via orthology, IEA based on EDN1 (Hsa), Edn1 (Rno)
- edn2 (endothelin 2): implicated via orthology, IEA based on EDN2 (Hsa)
- ednra: implicated via orthology, IEA based on EDNRA (Hsa), Ednra (Rno) | marker via orthology, IEA based on Ednra (Rno)
- ednrb: implicated via orthology, IEA based on Ednrb (Rno)
- egfr: marker via orthology, IEA based on Egfr (Rno)
- egln1: implicated via orthology, IEA based on Egln1 (Rno)
- eif4g2 (eukaryotic translation initiation factor 4 gamma, 2): marker via orthology, IEA based on Eif4g2 (Rno)
- eng: marker via orthology, IEA based on Eng (Rno)
- eno1: marker via orthology, IEA based on Eno1 (Rno)
- entpd2: marker via orthology, IEA based on Entpd2 (Rno)
- ep300: marker via orthology, IEA based on Ep300 (Rno)
- ephx2: implicated via orthology, IEA based on Ephx2 (Rno); IEA based on EPHX2 (Hsa)
- epor: marker via orthology, IEA based on EPOR (Hsa)
- esr2: implicated via orthology, IEA based on ESR2 (Hsa), Esr2 (Rno)
- f11r: implicated via orthology, IEA based on F11R (Hsa) | marker via orthology, IEA based on F11r (Rno)
- f2r: implicated via orthology, IEA based on F2r (Rno)
- f3 (coagulation factor III (thromboplastin, tissue factor)): marker via orthology, IEA based on F3 (Rno)
- f7: implicated via orthology, IEA based on F7 (Hsa) | marker via orthology, IEA based on F7 (Hsa), F7 (Rno)
- fabp1: marker via orthology, IEA based on FABP1 (Hsa)
- fabp3: implicated via orthology, IEA based on FABP3 (Hsa)
- fadd: marker via orthology, IEA based on Fadd (Rno)
- fads1: marker via orthology, IEA based on Fads1 (Rno)
- fah (fumarylacetoacetate hydrolase (fumarylacetoacetase)): marker via orthology, IEA based on Fah (Rno)
- fbn1: marker via orthology, IEA based on Fbn1 (Rno)
- fgf2: marker via orthology, IEA based on Fgf2 (Rno)
- fmo3: implicated via orthology, IEA based on FMO3 (Hsa)
- fn1: implicated via orthology, IEA based on Fn1 (Rno)
- fos: marker via orthology, IEA based on Fos (Rno)
- foxp3: marker via orthology, IEA based on Foxp3 (Rno)
- fto (FTO alpha-ketoglutarate dependent dioxygenase): implicated via orthology, IEA based on FTO (Hsa)
- gabbr1: marker via orthology, IEA based on Gabbr1 (Rno)
- gal.2: marker via orthology, IEA based on Gal (Rno)
- gata5: implicated via orthology, IEA based on GATA5 (Hsa)
- gch1: implicated via orthology, IEA based on GCH1 (Hsa); IEA based on GCH1 (Hsa), Gch1 (Rno) | marker via orthology, IEA based on Gch1 (Rno)
- gck: implicated via orthology, IEA based on GCK (Hsa)
- gja1: marker via orthology, IEA based on Gja1 (Rno)
- gja5: implicated via orthology, IEA based on Gja5 (Rno)
- glcci1: implicated via orthology, IEA based on GLCCI1 (Hsa)
- glce: implicated via orthology, IEA based on GLCE (Hsa)
- glp1r: implicated via orthology, IEA based on Glp1r (Rno)
- gnai2 (guanine nucleotide binding protein (G protein), alpha inhibiting activity polypeptide 2): marker via orthology, IEA based on Gnai2 (Rno)
- gnai3: marker via orthology, IEA based on Gnai3 (Rno)
- gnb3: implicated via orthology, IEA based on GNB3 (Hsa)
- gon4l: implicated via orthology, IEA based on YY1AP1 (Hsa)
- gpx1: implicated via orthology, IEA based on Gpx1 (Rno) | marker via orthology, IEA based on GPX1 (Hsa), Gpx1 (Rno)
- gpx3: implicated via orthology, IEA based on GPX3 (Hsa) | marker via orthology, IEA based on GPX3 (Hsa), Gpx3 (Rno)
- grk3: marker via orthology, IEA based on Grk3 (Rno)
- grk5: marker via orthology, IEA based on Grk5 (Rno)
- gsk3b: marker via orthology, IEA based on Gsk3b (Rno)
- gsr: marker via orthology, IEA based on GSR (Hsa), Gsr (Rno)
- gstm1: implicated via orthology, IEA based on GSTM1 (Hsa) | marker via orthology, IEA based on Gstm1 (Rno), Gstm2 (Rno), Gstm3 (Rno)
- gstt1: implicated via orthology, IEA based on GSTT1 (Hsa)
- h2ac16 (H2A clustered histone 16): implicated via orthology, IEA based on H2ax (Rno)
- h2ax: implicated via orthology, IEA based on H2ax (Rno)
- h2ax.2 (H2A.X variant histone, gene 2): implicated via orthology, IEA based on H2ax (Rno)
- hdac6: marker via orthology, IEA based on Hdac6 (Rno)
- hdac8: marker via orthology, IEA based on Hdac8 (Rno)
- hgf: implicated via orthology, IEA based on HGF (Hsa)
- hif1a: marker via orthology, IEA based on HIF1A (Hsa), Hif1a (Rno)
- hkdc1: marker via orthology, IEA based on Hk2 (Rno)
- hmox1: implicated via orthology, IEA based on HMOX1 (Hsa), Hmox1 (Rno); IEA based on HMOX1 (Hsa) | marker via orthology, IEA based on Hmox1 (Rno)
- hrh3: implicated via orthology, IEA based on Hrh3 (Rno)
- hsd11b1: implicated via orthology, IEA based on HSD11B1 (Hsa)
- hsd11b2: marker via orthology, IEA based on Hsd11b2 (Rno) | implicated via orthology, IEA based on HSD11B2 (Hsa), Hsd11b2 (Rno)
- hsd17b4: marker via orthology, IEA based on Hsd17b4 (Rno)
- hspa8: marker via orthology, IEA based on HSPA8 (Hsa)
- hspd1 (heat shock protein family D (Hsp60) member 1): marker via orthology, IEA based on Hspd1 (Rno)
- hspg2: marker via orthology, IEA based on Hspg2 (Rno)
- htr1b: marker via orthology, IEA based on Htr1b (Rno)
- htr2a: implicated via orthology, IEA based on HTR2A (Hsa)
- htra1 (htra serine peptidase 1): implicated via orthology, IEA based on HTRA1 (Hsa)
- htra4 (htra serine peptidase 4): implicated via orthology, IEA based on HTRA1 (Hsa)
- igf1: marker via orthology, IEA based on Igf1 (Rno); IEA based on IGF1 (Hsa)
- igf1r: marker via orthology, IEA based on Igf1r (Rno)
- igfbp2: marker via orthology, IEA based on Igfbp2 (Rno)
- ikbkb: marker via orthology, IEA based on Ikbkb (Rno)
- il10: marker via orthology, IEA based on Il10 (Rno)
- il1b (interleukin 1 beta): implicated via orthology, IEA based on Il1b (Rno) | marker via orthology, IEA based on IL1B (Hsa), Il1b (Rno)
- il6: implicated via orthology, IEA based on IL6 (Hsa)
- il6r: marker via orthology, IEA based on IL6R (Hsa)
- il6st: marker via orthology, IEA based on IL6ST (Hsa)
- inppl1a: implicated via orthology, IEA based on INPPL1 (Hsa)
- ins (insulin): implicated via orthology, IEA based on Ins2 (Rno)

Disease: hypertension
An artery disease characterized by chronic elevated blood pressure in the arteries.
Identifier: DOID:10763
Synonyms: high blood pressure; high blood pressures; HTN; hyperpiesia; vascular hypertensive disorder
Parent terms: is a artery disease
Child terms with annotated genes: hypertension and brachydactyly syndrome (1); malignant hypertension (4); essential hypertension (42); secondary hypertension (80); hypertensive retinopathy (4); pulmonary hypertension (281); Pregnancy-Induced Hypertension (175)
